Disease: spinal neurofibromatosis
Species: Xenopus laevis
Database: Alliance of Genome Resources disease annotations
Description: A neurofibromatosis 1 characterized by bilateral neurofibromas of all spinal roots.
Identifier: DOID:0070482
Synonyms: familial spinal neurofibromatosis; FNSF; FSNF; SNF; SPINAL NEUROFIBROMAS
Parent terms: is a neurofibromatosis 1
Evidence codes: IEA electronic annotation

Associated genes (2):
- nf1.S (neurofibromin 1 S homeolog): implicated via orthology, IEA based on NF1 (Hsa)
- nf1.L (neurofibromin 1 L homeolog): implicated via orthology, IEA based on NF1 (Hsa)
